SW1783
Homo sapiens, Harmonizome dataset CCLE Cell Line Gene CNV Profiles

disease: astrocytoma (Cell Line Ontology, CLO_0009191)

Set type: cell line
Association: gene-cell line associations by copy number variation of gene across cell lines
Measurement: copy number variation by microarray

High copy number (64):
OTUD7A, CEP135, POLR2B, IGFBP7, PAICS, AASDH, SPINK2, EXOC1, SRD5A3-AS1, NOA1, REST, SRP72, PPAT, IGFBP7-AS1, ARL9, LOC644145, CRACD, HOPX, SPMAP2L, RPL21P44, CHIC2, GSX2, SRD5A3, NMU, PDCL2,
CLOCK, TMEM165, KDR, UNC13C, LOC100288637, PDGFRA, RNU6-35P, KIT, FRMPD4, NUTM2D, SGCZ, LOC439994, CDC50CP, COL8A1, MIR3921, ESRRG, CMSS1, FILIP1L, FAM157A, OR5H1, OR5H14, OR5AC2, OR5H15, GABRR3, OR5H6,
GPR39, OR5K1, ST3GAL6-AS1, GPR15, CLDND1, OR5K2, CPOX, ARL6, OR5K4, OR5H2, OR5K3, RIOX2, CRYBG3, ST3GAL6

Low copy number (993):
LIN28A GPR35 CAPN10 ADH1C DHDDS LINC00882 AQP12B NBPF3 AARS2 EPC1 LOC729987 KIF1A VIT AQP12A CREG2 BPIFB4 DBR1 SOX14 CLDN18 A4GNT PRR23B MRAS ESYT3 FOXL2NB FOXL2
PRR23A PISRT1 BPESC1 RNF7 GRK7 TRIM42 RASA2 ATP1B3 DIPK2A ADGRF5 MRPS22 COPB2 KCNIP4-IT1 ANO9 PIK3CB CEP70 PRR23C ARMC8 NME9 SRPRB C3orf36 PXYLP1 ZBTB20 XRN1 ATR
RBP1 RBP2 RAP2B SLC33A1 DEFB133 DEFB114 DEFB112 CRISP1 DEFB113 DEFB110 SSR3 CCNL1 TIPARP-AS1 TIPARP PA2G4P4 LINC00881 PTX3 SPSB4 SLC9A9-AS1 RUVBL1 LOC100507389 PAQR9 TRPC1 LOC100289361 SEC61A1
CHST2 MCM2 TPRA1 RAB7A LOC653712 ACAD9 RPN1 LINC01565 ASTE1 MLF1 FAIM TRH TMCC1-DT CFAP92 ACKR4 GP9 RAB43 NPHP3 UBA5 CNBP ISY1 ISY1-RAB43 CDV3 TF BFSP2
TMCC1 RYK AMOTL2 MIR4788 ANAPC13 KY CEP63 SLC25A36 GK5 NMNAT3 ABTB1 PODXL2 P2RY1 KBTBD12 LINC02877 LOC100507537 PLCH1 SIAH2 ERICH6 ARHGEF26-AS1 ARHGEF26 DHX36 WWTR1-AS1 GPR149 TSC22D2
SERP1 EIF2A TM4SF18 TM4SF1 TM4SF4 LOC646903 PFN2 KCNAB1-AS2 SLC66A1LP LINC00880 AGTR1 HLTF HLTF-AS1 GYG1 HPS3 LEKR1 CP PLSCR2 PLSCR4 ANKUB1 COMMD2 ARL14 C3orf80 SCARNA7 IFT80
MIR16-2 TRIM59 MIR15B SMC4 IL12A B3GALNT1 MIR3919 MIR548AQ LXN GFM1 GATA2 DNAJB8 LOC90246 DNAJB8-AS1 PLS1 SERPINB11 PIK3R4 COL6A4P2 GPR171 POLR3B PROM1 MSL2 RHO H1-8 HMCES
COPG1 SNORA7B MBD4 AADACP1 IFT122 IL20RB EFCC1 DNAJC13 TBC1D1 MIR548I1 IGSF10 NUP210P1 TXNRD3 MARCHF8 GMPS CLRN1 CLRN1-AS1 MISO1 KCNAB1-AS1 SHOX2 AADACL2 CPA3 WWTR1 PLOD2 RNF13
MMUT KPNA4 SPTSSB MFSD1 NMD3 MIR586 SLITRK3 PLSCR5 ZIC4 ZIC1 U2SURP SUCNR1 OTOL1 COL6A6 EPHB1 SNORA58 MIR5704 GPR87 H1-10-AS1 H1-10 NUDT16 LOC339874 NUDT16L2P ALLC ACP3
SLCO2A1 SLC35G2 NCK1 PPP2R3A MIR5186 CHST13 KLF15 C3orf22 LINC00886 MME VEPH1 GUSBP11 RARRES1 ATP2C1 MRPL3 P2RY13 RPL32P3 EFCAB12 MUC13 NPHP3-AS1 TOPBP1 UROC1 FAM86JP PLXNA1 ZXDC
CFAP100 ALDH1L1-AS1 P2RY14 CPB1 COX6A1 TRIAP1 GATC SRSF9 DYNLL1 NRAV PLSCR1 SI TACR1 P2RY12 PLXND1 MBNL1-AS1 ALG1L1P MIR5092 HEG1 SNX4 OSBPL11 ADGRF4 BCHE MGLL CHCHD6
ALDH1L1-AS2 SLC41A3 ROPN1B CLSTN1 POP5 RNF10 PCOLCE2 PTCHD4 ZNF148 HOXD4 HOXD1 MIR10B HOXD3 HAGLR FKBP7 MIR1246 LINC01116 HNRNPA3 MIR5002 UMPS CCDC14 ROPN1 TFDP2 MIR1258 ALDH1L1
ABCC8 ZBTB11-AS1 ARB2BP PCNP ZBTB11 TRMT10C PDCL3P4 IMPG2 CWC22 COQ5 FAM95A ZBTB38 CD2AP MGST2 EEFSEC MTX2 HOXD-AS2 HOXD10 HOXD12 HOXD9 HOXD11 HOXD8 NEUROD1 PJVK TTN-AS1
RBM45 IFT70A IFT70B MIR3128 NFE2L2 ITGB5 SLC12A8 DNAJC10 FRZB NUP35 MYLK-AS1 MED12L RPL24 PDK1 CEP97 SENP7 UBE2E3 ANKRD20A8P TEKT4 LOC442028 DZIP1L CIRSR LINC01305 SP9 SCRN3
EVX2 HOXD13 MIR4437 BANP HSPBAP1 SLC49A4 LOC100129550 PLEKHA3 PRKRA AGPS ACAD11 NPHP3-ACAD11 DLX2 METTL8 DCAF17 SLC25A12 DYNC1I2 RSRC1 RAPGEF4-AS1 NXPE3 MAL TFG CD86 GOLGB1 IQCB1
KCNIP3 PROM2 GORASP2 GAD1 CHRNA1 LNPK CDCA7 WIPF1 PARP14 DTX3L PARP15 TMEM14EP TTN PDE11A LOC100130691 MIR561 ZSWIM2 AADAC LNP1 TOMM70 TBC1D23 GAP43 MAP3K20-AS1 TEX55 CFAP91
COX17 NR1I2 MIR198 LRRC58 ILDR1 RABL3 NDUFB4 HGD SLC15A2 STXBP5L EAF2 UPK1B B4GALT4 ZNF514 ZNF2 MRPS5 ITPRID2 SCHIP1 SP5 LINC01124 IQCJ MYLK ATF2 ATP5MC3 MIR933
MIR4801 CHN1 MOB4 MARS2 RFTN2 GPR155 OLA1 STAG1 LINC01192 WDR5B KPNA1 FAM162A PDIA5 TRIM43 MIX23 CSTA EEF1DP3 TFPI GULP1 TMEM45A NCKAP1 PHOSPHO2 CFAP210 PPIG KLHL23
SSB METTL5 UBR3 ORMDL1 ASNSD1 MSTN PMS1 SLC40A1 DLX1 HIBCH INPP1 NIT2 COL3A1 MIR3606 MIR1245B MIR1245A C2orf66 GTF3C3 LOC100130452 MAP3K20 DIRC1 NFKBIZ NEMP2 GPR156 CASR
MIR3129 COL5A2 MFSD6 POPDC2 ZPLD1 TRIM43B ARGFX HCLS1 FAHD2A PPP1R1C SP3 HSPD1 HSPE1 HSPE1-MOB4 COQ10B SF3B1 DUSP19 ITGA4 TMEM127 SNRNP200 STARD7 DUSP2 CIAO1 ASTL STARD7-AS1
ITPRIPL1 GPAT2 ADRA2B PLA1A FAHD2CP PARP9 NEURL3 ARID5A NEK11 FAM171B KCNAB1 LINC00488 LINC01205 C3orf85 DPPA2 DPPA4 RAB6B CERS6-AS1 SPC25 DHRS9 KLHL41 BBS5 FASTKD1 PHOSPHO2-KLHL23 ANKAR
AKAP19 METAP1D ADCY5 NECTIN3-AS1 CD200R1L ZBED2 SLC35A5 CCDC80 TAGLN3 MIR567 C3orf52 CD200R1 SLC9C1 GCSAM TMPRSS7 ITGA6 GTPBP8 CCDC150 NABP1 RMP64 NAB1 LOC152225 GSK3B IGSF11-AS1 CD80
ADPRH TIMMDC1 TMEM39A POGLUT1 CERKL MIR4796 DRD3 ZNF80 QTRT2 CFAP44-AS1 NCAPH MIR3127 CNNM4 ANKRD23 ANKRD39 CNNM3 LMAN2L FER1L5 KANSL3 SCN7A ARAP2 B3GALT1 G6PC2 OSGEPL1 HAT1
CYBRD1 NECTIN3 ZNF804A PLCXD2 ABHD10 IL18R1 IL33R MIR4772 IL18RAP ZC3H15 COX5B FSTL1 POLQ VWA3B CNGA3 LINC00636 BOLL TMEM108 GTF2E1 MIR568 TIGIT SPICE1 MIR4446 NAA50 USF3
SEMA4C FAM178B STK17B SLC9A9 SIDT1 SLC67A2 TMEM182 SLC9A2 WDR75 TTC21B-AS1 TTC21B LOC100506124 FSIP2 RETNLB CD96 PHLDB2 BTLA MYO1B TLK1 CCDC54 BBX TXNDC9 LYG1 LIPT1 C2orf15
LINC00635 ZDHHC23 ATP6V1A CCDC191 CFAP44 ITGAV CCDC141 MBNL1 CALCRL NWD2 TRAT1 MIR4774 NOSTRIN PCGEM1 SUPT3H IGSF11 ZBTB20-AS1 GLS RAPGEF4 ADGRG7 ARHGAP31 IL1R2 ACTR1B COA5 UNC50
MGAT4A ZAP70 RUNX2 ANKRD44 EIF5B REV1 MITD1 MRPL30 LYG2 TSGA10 ABI3BP GALNT3 PDCL3 CHST10 RGPD3 SLC39A10 HACD2 RFX8 HHLA2 PGCKA1 MIR3134 ECRG4 BOC ATG3 STAT4
GCG FAP GCA DPP4 IL36R RGPD4 C2orf92 IL1R1 LONRF2 NMS CIP2A SATB2-AS1 PLGLA ST6GAL2 DZIP3 SLC5A7 COL6A5 MAP4K4 IFT57 SEC22A CAVIN2 RGPD4-DT CD200 SLC9A4 TMEFF2
CD47 IFIH1 CNOT11 RPL31 SNORD89 MIR5696 RNF149 TBC1D8 TMEM131 IQCJ-SCHIP1 LOC285000 FHL2 MRPS9 LINC01114 POU3F3 GPR45 TGFBRAP1 PANTR1 LINC01102 SATB2 SNORA70F MYH15 LOC100507140 MAIP1 CBR3-AS1
SH3RF3-AS1 SEMA5B CRACDL SLC38A11 MORC1 CLIC5 UXS1 CFLAR-AS1 BZW1 GAR1 SCN3A PSMD14 SCN2A OSTC INPP4A HECW2 TSLIG2 GRB14 AOX1 TYW5 SOWAHC MIR4266 MIR4265 SELENOT CBLB
HYCC2 SNCA-AS1 MMRN1 OSBPL6 SULT1C2 CCDC138 RRH PPP3CA-DT CFLAR CKAP2L IL1B IL1A IL37 IL36A IL36B IL36RN FOXD4L1 PAX8 ETNPPL PAX8-AS1 COBLL1 ORC2 NDUFB3 CFI TMEM37
CFAP221 TMEM177 SCN1A SLC20A1 FLJ42351 CHCHD5 TTL POLR1B PPM1L CYP2U1 SGMS2 RPL34 NPNT MARCHF11 PITX2 ENPEP GRAMD1C KCTD18 C2orf69 SGO2 CISD2 AIMP1 ALCAM PTPN4 SEPTIN10
STK39 NR4A2 SULT1C3 SULT1C4 GCC2 RANBP2 SLC39A8 LRIT3 SEC24B-AS1 TFCP2L1 CASP10 TSN IL36G IL38 LEF1-AS1 LRP2 LINC01101 MIR4782 LOC100499194 PSD4 SPATS2L DPP10-AS1 MIR4785 PPIL3 NIF3L1
CLK1 AOX2P DBI DDX18 TMEM185B CCDC93 SLC4A10 ERMN TBR1 GPD2 HADH ACVR1 BDH2 GIMD1 ACTR3 SULT1C5P MIR4268 SLC4A3 STK11IP TMEM198 CHPF MIR3132 MIR3131 TTLL4 CYP27A1
ASIC4 WNT10A STK36 OBSL1 WNT6 SLC23A3 RNF25 PRKAG3 CNOT9 DNPEP CTDSP1 VIL1 MIR26B SLC11A1 LOC100129175 PLCD4 GMPPA RETREG2 ZNF142 ZFAND2B IHH FEV MIR375 DES CRYBA2
SPEG CFAP65 BCS1L ABCB6 CDK5R2 LINC00608 INHA USP37 ATG9A DNAJB2 ANKZF1 STK16 TUBA4A PTPRN MIR153-1 GLB1L TUBA4B RESP18 NIFK XIRP2 ZC3H8 MIR4267 RABL2A INHBB SLC35F5
LINC01191 LINC01270 FIGN CENPE CASP6 PLA2G12A C2orf76 INSIG2 EN1 C1QL2 RGPD8 ZC3H6 INTS12 ACVR1C PAPSS1 UPP2 CYTIP MIR3684 EIF4E METAP1 SNCA TMEM237 CARF WDR12 FBXO40
SLC9B1 SLC9B2 SEC24B CXCR1 NHEJ1 WDSUB1 MERTK TMEM87B TMBIM1 CATIP RNU4ATAC CASP8 RALB MANBA ZNG1B LOC389033 TACR3 SCTR PTPN18 KCNH7 GALNT5 CRYGB CRYGC CRYGD ADH1B
LINC01216 STRADB ADH1A ADH4 ADH5 PCNAP1 NPAS2 FAM117B AFF3 CXCR2 CPNE4 CXXC4 CLSTN2 MTLN MALL ICA1L TRAK2 GUCA1C ABCB11 MIR4783 PROC IWS1 GPR17 LIMS2 MYO7B
POLR2D SAP130 SFT2D3 AMMECR1L PLEKHM3 SCN9A LOC100144595 GPBAR1 AAMP PNKD CNPPD1 CCDC148-AS1 CD28 EPB41L5 NFKB1 IDH1 IDH1-AS1 RAB6C
